# negative regulation of mesenchymal cell proliferation involved in lung development (GO:2000791)

Organism: Homo sapiens
Source: miEAA, GO Annotations indirect mature

microRNAs (110):
hsa-miR-5011-5p, hsa-miR-548aw, hsa-miR-5585-3p, hsa-miR-3714, hsa-miR-130a-3p, hsa-miR-519c-3p, hsa-miR-106a-5p, hsa-miR-200c-3p, hsa-miR-4450, hsa-miR-520d-3p, hsa-miR-491-5p, hsa-miR-4524a-3p, hsa-miR-1277-5p, hsa-miR-200b-3p, hsa-miR-6769a-5p, hsa-miR-548g-5p, hsa-miR-656-3p, hsa-miR-626, hsa-miR-5691, hsa-miR-17-5p, hsa-miR-431-5p, hsa-miR-20b-5p, hsa-miR-6864-3p, hsa-miR-183-5p, hsa-miR-4803,
hsa-miR-519b-3p, hsa-miR-124-3p, hsa-miR-1197, hsa-miR-339-5p, hsa-miR-548x-5p, hsa-miR-548aj-5p, hsa-miR-6893-3p, hsa-miR-4474-5p, hsa-miR-6876-3p, hsa-miR-1228-3p, hsa-miR-3613-3p, hsa-miR-4668-3p, hsa-miR-192-5p, hsa-miR-129-5p, hsa-miR-302d-3p, hsa-miR-3672, hsa-miR-3134, hsa-miR-19b-3p, hsa-miR-372-3p, hsa-miR-92a-3p, hsa-miR-93-5p, hsa-miR-128-3p, hsa-miR-8059, hsa-miR-130b-3p, hsa-miR-6748-3p,
hsa-miR-519d-3p, hsa-miR-6801-3p, hsa-miR-605-3p, hsa-miR-548c-3p, hsa-miR-1246, hsa-miR-454-3p, hsa-miR-3924, hsa-miR-373-3p, hsa-miR-331-3p, hsa-miR-3666, hsa-miR-1468-3p, hsa-miR-301a-3p, hsa-miR-520e-3p, hsa-miR-6757-3p, hsa-miR-4295, hsa-miR-106b-5p, hsa-miR-520a-3p, hsa-miR-301b-3p, hsa-miR-4517, hsa-miR-302b-3p, hsa-miR-548f-5p, hsa-miR-519a-3p, hsa-miR-3912-5p, hsa-miR-4775, hsa-miR-190a-3p,
hsa-miR-605-5p, hsa-miR-379-5p, hsa-miR-6857-5p, hsa-miR-155-5p, hsa-miR-302a-3p, hsa-miR-6134, hsa-miR-429, hsa-miR-122-5p, hsa-miR-335-3p, hsa-miR-520b-3p, hsa-miR-6805-3p, hsa-miR-302e, hsa-miR-6773-3p, hsa-miR-8055, hsa-miR-4471, hsa-miR-624-3p, hsa-miR-590-3p, hsa-miR-20a-5p, hsa-miR-4650-3p, hsa-miR-541-3p, hsa-miR-6769b-5p, hsa-miR-3529-5p, hsa-miR-3185, hsa-miR-6810-3p, hsa-miR-512-3p,
hsa-miR-4451, hsa-miR-92a-2-5p, hsa-miR-370-3p, hsa-miR-21-5p, hsa-miR-526b-3p, hsa-miR-520c-3p, hsa-miR-302c-3p, hsa-miR-4635, hsa-miR-654-5p, hsa-miR-19a-3p
